Organism: Homo sapiens
Source: Harmonizome dataset Pathway Commons Protein-Protein Interactions
Set type: interacting protein
Association: protein-protein associations from low-throughput or high-throughput protein-protein interaction data
Measurement: association by data aggregation

Genes (1184):
GC, TELO2, GAPVD1, DNAJA2, CYRIA, LRP10, NF2, NCKAP1L, RTN3, RACGAP1, GART, STAT1, PKP2, GFPT2, CHMP6, USP8, KIF1B, TFRC, SEC61A1, PSMD1, ATAD1, XPO1, PSAP, ADK, ASPSCR1,
MAD2L1, SACM1L, EXOC5, ATP1A4, IKBKB, RANBP17, EIF3B, ERBB3, ODF1, PTPN6, PLEK2, CRTC1, RAB8A, RHOT2, RUSC1, CCT3, PLEKHA2, ARHGEF2, GALK1, DIAPH1, RANGAP1, CDK4, LRCH4, USP15, DPYSL2,
RARS1, CSNK2A2, RASSF8, ARAF, RABL2A, EZR, APOC2, COG5, VPS33B, SIGMAR1, TAP1, SNX2, ATR, PHLDA3, PTPN9, UBQLN1, RPS6KA2, ANXA2, GNAI2, RAB11A, SEPTIN10, UBQLN2, DDOST, SERPINB8, CANX,
KNTC1, HLA-DPA1, PIK3R1, NRDC, CSDE1, TRAPPC4, LIMA1, HSP90AB4P, TUBB8, ELMO2, EXOC8, ARAP3, AP2A1, IPO5, TPP1, TUBGCP2, RPS6KA5, AP1S1, ATP2B1, ATP2B3, WDFY3, MAPK14, ACTN1, ABR, SETD3,
ATP1A1, AP2B1, IPO7, PITPNB, LRPPRC, CP, OSBPL8, NSF, NCSTN, SNX13, KIF5B, LYN, EPB41L5, AKT1S1, DUOX1, F2, DDB1, FERMT1, COPB2, USO1, CHD3, CLU, PFKFB2, PACSIN2, KLC2,
TMED10, FKBP8, ARHGEF10L, SNX6, CDC42, IQGAP1, PDCD10, SRP72, CENPV, SLC7A5, TP53BP2, GNAI1, APOM, OSBPL11, ARFGEF1, KNG1, RHEB, YKT6, LMAN2, RAB11FIP2, HEATR3, LMO7, ALB, COG4, PRKAB1,
SET, PHB2, KSR1, HIP1, COPA, SRPRA, HNRNPD, C6, TJP2, CDC37, C4BPA, KARS1, FGB, FGD3, NAGLU, HSP90AB2P, BLOC1S4, EPYC, JAK1, SEC61G, LASP1, RAB2A, ZMPSTE24, ERGIC2, NONO,
COMMD3, SH3GLB1, TMED1, RRAS2, CAPZA2, PLS1, MAPKAPK2, VAC14, PPP4R3A, SH2D3A, PTK2B, MOSPD2, CAND1, GAPDH, KPNB1, CNOT3, ITGB2, LARS1, DNAJC9, TLN2, FNTA, CLSTN1, ANP32B, STX16, GMPS,
EXOC2, YWHAE, AP2M1, NEK6, ANXA3, DCAF7, MCM2, FIG4, PSEN1, CPT1A, CLCN7, DOP1B, HNRNPH1, ENO1, XPO5, RAP2B, ATG7, PABPC4, AFDN, WNK1, MYH14, CSNK1D, EHD4, IQGAP3, AHNAK,
IQGAP2, USH1C, SEL1L, FCSK, HAT1, GTPBP1, PRKACA, BNIP1, PPP1R9B, SPECC1L, HSPA9, NAPG, XPO7, LSR, APEH, ARL6IP1, SHD, DHX15, HLA-DRB4, ZW10, STAT5A, C1R, RABAC1, DYNC1LI2, CAPN2,
STX3, CAB39, DOCK8, FDFT1, CAMK2D, TBC1D1, RAB17, RABL3, FLNC, AHCY, PSMC4, TXLNA, CACYBP, LUM, PLEKHA7, SMAD2, OXSR1, ARHGAP35, VPS52, PDCD6IP, PHB1, EIF3D, KIF5C, SMC1A, GAA,
EIF2B3, ARL15, ACSF2, CTNND1, MAP2K4, ARF4, SRP68, FOXO3, LPCAT2, NUCLEOLIN, SFT2D3, IST1, IPCEF1, SAR1A, APOA1, PSMD13, SNX9, VPS37B, TSC1, LDHA, CPSF6, APPL2, EXOC4, WDFY1, TRIP13,
HNRNPR, GDI2, SNX14, KIF20B, RAB11B, PSMD3, ITIH4, MON2, MYO1F, CHP1, NUDC, CDK18, OSBPL3, ANXA6, BCCIP, UNC93B1, CSK, HLA-DQB2, PARD3, ILK, HLA-DRB3, UBA7, GNAI3, NEU1, PPP1R7,
HRG, SLC25A12, TRIP11, MAPK3, DYNC1I2, CHMP2A, GCC2, TBC1D9B, MAP3K2, TSC2, CDC42BPB, RAP1GDS1, CNOT10, ARL1, COL6A6, ATP6V1G1, STX18, SNX17, PCBP1, MCM6, PFKL, PDCD6, MYL6, WASH2P, PPL,
PAK4, EXOC3, PDS5B, NRAS, DUSP3, PPP5C, APCS, GNA12, BABAM2, RCC2, VTI1A, OGDH, CGN, ULK3, PCTP, TAGLN2, MVP, SCAMP4, SCAMP3, TECR, GNA11, GOLPH3, SERPINH1, ITPK1, YWHAH,
FGD4, SNAP23, ATP6V1E1, VTA1, ATP6V1D, CHD4, A2M, IPO8, RMND1, TNK1, UCHL3, TRIM24, TTI1, CYFIP2, AP2A2, KIF1A, LEMD3, SEPTIN9, TBC1D4, ARHGAP4, SLC30A9, STAG1, UQCRC2, PITPNM1, CD9,
FNBP1L, PCYOX1, RANBP1, CLTA, GRB2, EPB41L2, PCBP2, SPTLC2, SEPTIN11, SCAMP2, FGA, EIF3H, RAB19, TARS1, SNX12, ATP6V1C1, VPS28, PPP1CB, ACTG2, RIMS1, FRMPD3, IGLC2, XPOT, FLOT1, SNX8,
APOA4, COPG1, APOC3, STX17, CCDC50, SEPTIN8, PON3, ATG5, BAZ1A, DHCR24, UBC, ARHGEF1, STOML2, EIF2B2, MTA2, BAZ1B, EIF4E2, PDIA6, CCND1, PRMT1, RABEP1, ACTN4, VARS1, SH3GLB2, UBE3C,
SURF4, RAB6A, NAPA, DGKK, OPLAH, STARD5, GOSR1, RNH1, VPS18, KIF2A, RBX1, EGFR, PPA2, EXOC1, MAP1S, PSMD7, SART3, PSMC5, BCAP31, RPS6KA1, GALC, RPS6KA4, ATP2A1, LDLRAP1, UBE2O,
M6PR, TIMM50, PPP1CA, HAX1, LGR5, ATP6V1C2, EHD1, AP1B1, PPP2CB, COPZ1, PLEC, ANXA11, MYH9, RPLP0, SNX7, OLA1, VAMP7, HLA-DQB1, ALAD, GNAT3, EIF4A1, VPS39, ZFPL1, CTSA, MYO1E,
BUB3, EPS8, GSK3B, VPS35, PIK3R4, VPS36, ATP6V0C, ESYT2, PRMT5, PLOD1, PLCB3, STEAP3, RASL11A, SRGAP2, RB1, AP1G1, MYL6B, FLNA, ARFGEF2, NUP50, LANCL1, ACTN3, SAA2, RAB7A, RHOT1,
MYO7B, SNX5, HLA-B, MARK3, CHMP5, RAB33B, GNAQ, TAOK3, COG3, MYO6, ZWINT, MSN, GARS1, RBBP4, DHCR7, YWHAZ, CDC42SE2, CUL4B, BLOC1S2, MX1, ACTN2, YWHAG, TPM3, PIK3C2B, VAPB,
RHOF, BLOC1S6, COPB1, SCAMP1, VPS45, AIMP1, A1BG, ATP1A3, CORO7, ZWILCH, SNAP29, COPG2, HLA-DPB1, ROCK1, SFN, ANAPC7, STX5, SMARCB1, ALDH18A1, WASHC4, IDH2, ADAM10, NRBP1, HLA-DQA2, SMAD4,
ANXA7, EIF4G3, CLASP1, LARP1, DHX9, AGPAT5, LDHB, RSF1, VPS33A, SELENBP1, PKN2, PPP2R2A, PLA2G4A, PFKP, IFRD1, CUX1, SNF8, MAPK8IP1, EEF1D, MOGS, DOCK5, SLC25A6, MAPK8, PAICS, APOA2,
CFH, RAPGEF4, MAPK8IP3, ATP6V1B2, TRIM28, MAPKAPK3, C11ORF48, WASHC2A, RRM1, BAG6, EIF4A2, SCARB2, USE1, PLIN3, CISD2, TNFAIP8, ATP2A2, RAB43, AHSG, PRKACB, STAT5B, GNAO1, VPS16, ARHGDIB, IMPDH2,
ERBIN, HGS, PSMD2, DENND4A, SNX15, BAD, SYNCRIP, SUN2, SDHA, HPR, DGKQ, ARL8A, ATP2B4, CADPS2, GOLT1B, RAB5C, NIBAN2, ACTB, VSNL1, BZW2, PDCD4, KIFC1, KCTD12, ATAD3C, GOLPH3L,
STAMBPL1, PPP4R3B, MAPRE1, EPS8L3, PCNA, ATP1A2, MAP2K2, SPAG9, ATAD3A, PPP1CC, MYOF, RRAS, TUFM, C1S, SCYL1, HLA-DQA1, CUL4A, AFG3L2, AP3B1, CARS1, SYK, ATP5F1B, C4BPB, CDIPT, KLC3,
GBA1, APOC1, ANKFY1, RPS6KA3, VRK1, GRIPAP1, TMPO, HDAC4, TTR, RAB15, STARD10, KIF23, GNAS, STAT3, PITPNA, AIDA, ATP4A, SFXN3, SFT2D2, ATXN10, RAB9A, LGMN, SMC3, EIF2D, ERGIC3,
CD46, SEC23A, DYNLL1, CHI3L1, FN1, KIF11, ATG3, POLD1, ANXA1, ARHGAP1, DNMBP, RABL6, PON1, PTP4A1, ATM, STX7, DST, GOSR2, SWAP70, UHRF1, LGALS4, EXOC7, PPP2R1A, DARS1, SLC25A24,
RIC3, PLG, DNM2, DNM3, RAB13, ASAH1, LCP1, ATP2B2, GADD45GIP1, VAV2, GRTP1, TUBAL3, AP3D1, PPP2CA, GOLIM4, CALR, SEC23B, ABLIM1, PHGDH, STX4, VAMP3, BCAP29, COMMD5, PRKAR2A, SYNE2,
KHSRP, RAB1B, RAB3GAP2, MAST2, KIF1C, CALM1, VDAC2, FAF2, SNPH, DOCK6, CTPS2, SF3A1, CTNNB1, NCAPG, VIPAS39, CPLX1, STXBP3, PTK2, FLNB, GNA13, HSPD1, WASL, BSDC1, SCFD1, IGHG2,
ADRM1, RIF1, WLS, TRAPPC5, BLOC1S5, HSP90AA1, PSMC6, APP, TXLNG, SEPTIN2, ANXA4, RAB5B, URGCP, PRKCD, ERGIC1, PPT1, ELMO3, CKAP5, HOOK1, RINT1, RAP1A, DYNLRB1, SCFD2, ALDH1L2, NDUFS1,
AP1M2, ANKRD11, CAT, ALDH2, CYRIB, RAB11FIP1, WASF2, ARF6, ACLY, APOE, PDZD11, LRRC8C, MCM4, RAC2, CEP250, ATP6V1H, ARL5A, PRKAG1, TKFC, EPHA2, DYNC1LI1, SNX27, BACE1, ATP6V0D1, QARS,
YWHAB, YIF1A, ACOT11, SKP1, KIF5A, PMF1, TBC1D15, WASHC5, HARS1, SMC4, DYNC1H1, IARS1, RAB20, MARK2, TJP1, GLYR1, VPS29, PDHB, CLN5, TLN1, CCT2, CPNE3, GRK2, ITIH2, KLC4,
TUBB1, OSBPL10, ARHGEF26, BLOC1S1, NAAA, IRF9, RDX, PPM1B, ERLIN1, LAMP1, CLPB, CDK5, RAB35, UBXN1, PSMD12, TBC1D17, AP3M1, NEK9, PLS3, EEF2, STAT6, IMMT, CDC5L, KTN1, VCP,
MAPK6, RACK1, LPCAT1, ATP6V1A, REPS1, GPA33, MAPK8IP2, GOLGA7, NSMCE3, LSG1, IRS2, GPRC5A, CSTF3, HAUS1, TGFBRAP1, PTPN23, PTPN1, CDC42BPG, EFTUD2, TBC1D10B, BAIAP2, IKBKG, HLA-DRB5, FASN, WDR77,
MTOR, GFPT1, YWHAQ, SEC22B, GM2A, HTT, SLC25A33, ORM2, SHROOM2, CDC23, ANXA5, SLC1A5, PRKDC, C4A, GRK3, PSMD11, ABI1, ATL3, AXIN1, LAMTOR3, CKAP4, CNN2, DNM1, TUBB4A, XPO4,
OPTN, DNAJA1, CCT5, LRBA, PRR4, RIC8A, CASK, LIN7C, STK39, CHMP1A, RAB25, AP3S1, STX12, CAP1, TRAPPC3, EZH2, ESYT1, DLST, CHMP1B, PPP2R1B, EPS8L2, SNCA, PICK1, C3, NF1,
HSP90AB1, RAB21, SNAPIN, PDS5A, GOPC, TEC, SPTBN1, ARHGAP17, EIF4G1, DCTN3, ARL2, RAC1, PTPN14, COLGALT1, HADHA, HSPA8, FLII, RAB1A, CCT6A, ARHGAP18, SH3BP1, CCT7, VAMP8, XRCC5, SEC61B,
MAPK7, USP9X, IPO9, HSP90AA2P, VPS4B, STIP1, TPX2, PABPC3, SEC31A, SPTAN1, IGFALS, PPM1A, SLC25A13, CCT8, OTULINL, GBF1, CIB1, PDZD8, DIDO1, ZFYVE1, SQOR, RHOG, PLEKHH1, CDK11A, RAB3GAP1,
IKBIP, HNRNPM, TOM1, PABPC1, SPC25, BCAR1, CDK1, SAA4, HSP90AA4P, PLAA, EIF3F, LAMP2, RIN1, LRSAM1, IGLL5, UBA1, MINDY2, FAM53C, VAPA, HCFC1, PRKCI, EIF2B1, PRKAG3, ECSIT, MSH2,
PLEKHG3, VPS25, EIF2B5, NADK, PRKAA1, HDAC7, FAR1, CHEK1, KIF4A, COPE, UBE2L3, ARAP1, MAPK1, TAP2, SRP14, SYNJ2BP, MVB12A, GNAL, ERLIN2, RIGI, RUFY1, AARS1, ACTG1, VASP, ARF1,
CSE1L, VPS26A, CLASP2, TTC19, VPS11, MAPK13, SEC63, HOOK2, GNB1, SH3GL2, PLEKHA1, KHDRBS1, VPS4A, C1QBP, HADHB, SMC2, SCCPDH, RAB14, RAB10, SNX4, SCP2, NEDD1, CYFIP1, ACAP2, CD5L,
KIRREL1, XRCC6, PDHA1, STXBP2, PSMD14, SNX3, MAST3, STK38, EPHB2, VPS51, MAP2K3, BIN1, CARD9, EIF2B4, IDH1, DNM1L, VTN, STAM, ATP2A3, ARHGEF7, DOCK1, PLEKHA5, FGG, NIBAN1, PSMC3,
SNTB2, TIAM1, BRAF, HIP1R, HLA-DRA, PSMD6, STARD7, ARL8B, ARCN1, HAUS3, PKM, RAF1, EEF1G, RALB, SGK3, APEX1, PIN1, SEPTIN7, RNPEP, SLC3A2, ARHGAP8, CNOT11, TM9SF1, HP, TRRAP,
HSP90B1, CLTC, SEPTIN14, RALA, HSPA1B, TUBB3, PLA2G4B, DNA2, NKIRAS2, EXOC6, CFL1, RHOA, MOB1B, RAN, ILKAP, DCTN2, TNPO2, ACOT8, PLEKHF2, ABCD1, CNPY3, GIGYF2, EXPH5, ANXA9, SNX1,
NOMO1, RAB23, RSU1, CAPZA1, SHB, PGAM5, HLA-C, PHLDA2, CASP10, TLE3, DTNBP1, PLEKHM2, BET1, OGDHL, CLGN, HLA-DRB1, MARS1, XRCC4, ZFP36L2, PRAF2, SDF4, TRAP1, ARFRP1, RAB5A, TNPO1,
CSNK1A1, TSG101, OSBP, REEP1, CTPS1, TAOK1, AGK, CPNE1, RAB18

Set: KLC1
kinesin light chain 1. Conventional kinesin is a tetrameric molecule composed of two heavy chains and two light chains, and transports various cargos along microtubules toward their plus ends. The heavy chains provide the motor activity, while the light chains bind to various cargos. This gene encodes a member of the kinesin light chain family. It associates with kinesin heavy chain through an N-terminal domain, and six tetratricopeptide repeat (TPR) motifs are thought to be involved in binding of cargos such as vesicles, mitochondria, and the Golgi complex. Thus, kinesin light chains function as adapter molecules and not motors per se. Although previously named "kinesin 2", this gene is not a member of the kinesin-2 / kinesin heavy chain subfamily of kinesin motor proteins. Extensive alternative splicing produces isoforms with different C-termini that are proposed to bind to different cargos; however, the full-length nature and/or biological validity of most of these variants have not been determined. [provided by RefSeq, Jul 2008] (NCBI Entrez Gene Database, 3831)
Link: http://www.ncbi.nlm.nih.gov/gene/3831
